# Satellite Glial Cells

Organism: Homo sapiens
Source: Enrichr library PanglaoDB Augmented 2021
Set type: marker genes of a cell type
Resource: https://panglaodb.se/

Genes (114):
TCEAL6, SEZ6L, SOX2, RNASE1, PIRT, C1QA, PDK4, SLC39A12, ATP1A2, SLCO1C1, CXCL8, SLC8A1, FAM107A, NTRK2, CPNE6, CHL1, TMEM132C, ADORA3, SPARCL1, SERPING1, PTGDS, PID1, VWF, GRIA2, TMEM176A,
A2M, RAMP3, CD14, CA10, PLXDC2, GALNT15, IL17A, S100B, MTURN, SLC1A3, SIRPA, FCGR3A, HHATL, VSIG4, TLR4, PHF24, HEPN1, GRM5, SHISA6, NDRG2, SPP1, IL33, CYP27A1, GAS7, CHI3L1,
KIAA0513, MAOB, GRIN2A, ALDH2, OPCML, GLUL, RTN1, SLC6A7, CD163, P2RY12, IGSF21, TDRD6, TNF, GRIA3, SLC6A1, LYVE1, CDH1, TGFA, JAK2, EPB41L3, RASSF4, GFAP, SYNPR, PLP1, CNGA3,
APLNR, C1QC, CBLN4, OPALIN, LRRK2, LYNX1, FAIM2, MT3, ENPP2, C1QB, SLC1A2, TMEM176B, RGS7BP, KCNJ10, NTSR2, EDNRB, PTPRT, SSTR1, AQP4, SCN4B, NRXN1, EPOR, CDH20, TMIGD3, P2RX7,
MAPK1, BAALC, IL6, SLCO2B1, FXYD6, BDKRB2, PMP2, TNS1, KCND3, MMD2, CADM3, CSF1R, KCNA2, MAF
